aspartate family amino acid biosynthetic process (GO:0009067)
Caenorhabditis elegans, WormEnrichr library GO Biological Process AutoRIF

Set type: genes linked to the term through PubMed papers that mention both

Genes (15):
- mep-1 (MOG interacting and ectopic P-granules protein 1)
- ubr-1 (E3 ubiquitin-protein ligase ubr-1)
- csp-3 (Non-catalytic caspase homolog csp-3)
- csp-1 (Caspase A subunit p16)
- flp-18 (SVPGVLRF-amide 3)
- mec-10 (Degenerin mec-10)
- ced-3 (Cell death protein 3 subunit p17)
- lig-4 (DNA ligase IV)
- eng-1 (mannosyl-glycoprotein endo-beta-N-acetylglucosaminidase)
- mec-4 (Degenerin mec-4)
- flp-21 (GLGPRPLRF-amide)
- npr-1 (Neuropeptide receptor npr-1)
- wdr-46 (WD repeat-containing protein 46)
- ced-9 (Apoptosis regulator ced-9)
- csp-2 (Putative inactive caspase subunit p14)
